Organism: Homo sapiens
Source: Harmonizome dataset GAD Gene-Disease Associations
Set type: disease
Association: gene-disease associations curated from genetic association studies
Measurement: genetic association by data aggregation from genome-wide association and other genetic association studies

Genes (2):
- MMP1 (matrix metallopeptidase 1)
- MMP9 (matrix metallopeptidase 9)

Gene list: bronchiectasis;
A bronchial disease that is a chronic inflammatory condition of one or more bronchi or bronchioles marked by dilatation and loss of elasticity of the walls resulting from damage to the airway wall leading to the formation of small sacs on the bronchial wall and impairment of cilia mobility in the lung. Inflammation of the bronchial wall increases mucus secretion which serves as a breeding ground for bacteria. Bronchiectasis is caused by repeated respiratory infections, immune deficiency disorders, hereditary disorders (cystic fibrosis or primary ciliary dyskinesia), mechanical factors (inhaled object or a lung tumor) or inhaling toxic substances. (Human Disease Ontology, DOID_9563)
